Disease: autosomal recessive osteopetrosis 8
Species: Xenopus tropicalis
Database: Alliance of Genome Resources disease annotations
Description: An osteopetrosis characterized by autosomal recessive inheritance that has material basis in homozygous mutation in the SNX10 gene on chromosome 7p15.
Identifier: DOID:0110940
Synonyms: OPTB8; SNX10-RELATED CONDITION
Parent terms: is a autosomal recessive disease; is a osteopetrosis
Evidence codes: IEA electronic annotation

Associated genes (1):
- snx10 (sorting nexin 10): implicated via orthology, IEA based on SNX10 (Hsa), Snx10 (Mmu)
